mfn2
Homo sapiens, Harmonizome dataset GeneRIF Biological Term Annotations

mitofusin 2. This gene encodes a mitochondrial membrane protein that participates in mitochondrial fusion and contributes to the maintenance and operation of the mitochondrial network. This protein is involved in the regulation of vascular smooth muscle cell proliferation, and it may play a role in the pathophysiology of obesity. Mutations in this gene cause Charcot-Marie-Tooth disease type 2A2, and hereditary motor and sensory neuropathy VI, which are both disorders of the peripheral nervous system. Defects in this gene have also been associated with early-onset stroke. Two transcript variants encoding the same protein have been identified. [provided by RefSeq, Jul 2008] (NCBI Entrez Gene Database, 9927)

Set type: biological term
Association: gene-biological term associations from literature-supported statements describing functions of genes
Measurement: association by literature curation

Genes (19):
- BAX (BCL2 associated X, apoptosis regulator)
- BCL2 (BCL2 apoptosis regulator)
- COL1A1 (collagen type I alpha 1 chain)
- COL1A2 (collagen type I alpha 2 chain)
- COL3A1 (collagen type III alpha 1 chain)
- DNM1L (dynamin 1L)
- GDAP1 (ganglioside induced differentiation associated protein 1)
- HMGB1 (high mobility group box 1)
- MARCHF5 (membrane associated ring-CH-type finger 5)
- MAVS (mitochondrial antiviral signaling protein)
- MFN1 (mitofusin 1)
- MFN2 (mitofusin 2)
- OPA1 (OPA1 mitochondrial dynamin like GTPase)
- PPARG (peroxisome proliferator activated receptor gamma)
- PPARGC1A (PPARG coactivator 1 alpha)
- PPARGC1B (PPARG coactivator 1 beta)
- PRKN (parkin RBR E3 ubiquitin protein ligase)
- TP53 (tumor protein p53)
- UTRN (utrophin)
